Compounds and their targets, Probes & Drugs
Organism: Homo sapiens

JNJ-42041935: EGLN1 (biochemical pActivity 6.98)
BNS: EGLN1 (biochemical pActivity 7.0)
US9422240, 1-297: EGLN1 (biochemical pActivity 7.05)
US9422240, 1-298: EGLN1 (biochemical pActivity 7.1)
US9422240, 1-282: EGLN1 (biochemical pActivity 7.11)
US9422240, 1-286: EGLN1 (biochemical pActivity 7.21)
HIF-PHD-IN-1: EGLN1 (biochemical pActivity 7.27)
TP0463518: EGLN1 (biochemical pActivity 7.72)
Molidustat sodium: EGLN1 (cellular pActivity 6.55); EGLN2 (cellular pActivity 6.32); EGLN3 (cellular pActivity 6.35)
JTZ-951: EGLN1 (inhibitor; biochemical pActivity 6.66)
DDO-3055: EGLN1 (inhibitor; biochemical pActivity 7.19)
garutadustat: EGLN1 (inhibitor; biochemical pActivity 8.3)
SH-26: EGLN2 (binding agent)
US9409892, 136: EGLN2 (biochemical pActivity 5.14; cellular pActivity 5.14)
US9409892, 148: EGLN2 (biochemical pActivity 5.54; cellular pActivity 5.54); EGLN1 (biochemical pActivity 4.61; cellular pActivity 4.61)
US9409892, 19: EGLN2 (biochemical pActivity 5.76; cellular pActivity 5.76); EGLN1 (biochemical pActivity 4.64; cellular pActivity 4.64)
PHD-1-IN-4: EGLN2 (biochemical pActivity 7.13; cellular pActivity 7.13)
PHD-1-IN-1: EGLN2 (biochemical pActivity 7.47; cellular pActivity 7.47)
PD243085: EGLN3 (biochemical pActivity 7.42); SLC6A11 (cellular pActivity 4.59)
HIF Phd Inhibitor 4: EGLN3 (biochemical pActivity 9.0)
PD128415: EHMT1 (biochemical pActivity 6.94); EHMT2 (biochemical pActivity 6.8)
UNC0321: EHMT1 (biochemical pActivity 7.82); EHMT2 (inhibitor; biochemical pActivity 10.2; cellular pActivity 4.96)
MS8709: EHMT1 (degrader, inhibitor); EHMT2 (degrader, inhibitor)
PD144499: EHMT2 (biochemical pActivity 5.0); SPIN1 (biochemical pActivity 6.18)
BIX-01338 (hydrate): EHMT2 (biochemical pActivity 5.33); PRMT1 (biochemical pActivity 5.22); SUV39H1 (biochemical pActivity 5.96)
CPUY074020: EHMT2 (biochemical pActivity 5.66)
DCG066: EHMT2 (biochemical pActivity 5.77); DNMT1 (biochemical pActivity 5.19)
ZZM-1220: EHMT2 (biochemical pActivity 5.91); EHMT1 (biochemical pActivity 6.34)
MS012: EHMT2 (biochemical pActivity 6.0); EHMT1 (biochemical pActivity 8.15)
PD144734: EHMT2 (biochemical pActivity 6.05); SPIN1 (biochemical pActivity 5.05)
MS0124: EHMT2 (biochemical pActivity 6.35); EHMT1 (biochemical pActivity 7.89)
PD134441: EHMT2 (biochemical pActivity 6.46); DNMT1 (biochemical pActivity 7.68)
LSD1-IN-20: EHMT2 (biochemical pActivity 6.54; cellular pActivity 6.11); KDM1A (biochemical pActivity 6.61); RCOR1 (biochemical pActivity 6.61)
RK-701: EHMT2 (biochemical pActivity 6.85; cellular pActivity 7.57); DNMT1 (biochemical pActivity 7.57); EHMT1 (biochemical pActivity 7.28)
PD144735: EHMT2 (biochemical pActivity 6.92); SPIN1 (biochemical pActivity 5.67)
TM2-115: EHMT2 (biochemical pActivity 7.37)
PD134180: EHMT2 (biochemical pActivity 7.66); DNMT1 (biochemical pActivity 6.38); EHMT1 (biochemical pActivity 7.66)
UNC0224: EHMT2 (biochemical pActivity 7.73; cellular pActivity 7.22); EHMT1 (biochemical pActivity 7.27; cellular pActivity 7.64)
PD134179: EHMT2 (biochemical pActivity 7.82); DNMT1 (biochemical pActivity 5.98)
PD134184: EHMT2 (biochemical pActivity 7.89); DNMT1 (biochemical pActivity 6.63)
